MP_ABNORMAL_ADRENAL_GLAND_X_ZONE_MORPHOLOGY
Mus musculus, MSigDB 2026.2.Mm, Mammalian Phenotype Ontology

any structural anomaly of the transient cortical layer juxtaposed to the medulla and the zona reticularis; in males, this zone rapidly involutes at the onset of puberty whereas this zone persists in females until the first pregnancy or later in adulthood in non-pregnant females

Exact source: MP:0008296

Members (5):
Nr5a1, Cpap, Nr0b1, Kiss1r, a
